MYELOMA MF SUBGROUP DOWN
Homo sapiens, SignatureDB (Staudt laboratory)

Genes (45):
- AIG1
- ALDH2
- AMIGO2
- ANKRD20A5P
- ANKRD36BP2
- APH1B
- ARMC2
- BRSK1
- TMEM52B
- RGCC
- CAMK1D
- CBLN1
- CCDC110
- CHST11
- CREB3L2
- DKK1
- DOCK9
- ENAH
- ESRRG
- FAM3C
- GLCCI1
- GPLD1
- ITSN1
- KLHL42
- LOC283070
- MOB1B
- MOXD1
- MTDH
- NRG3
- PDZRN4
- PRKCA
- PTCH1
- RAD17
- RAPGEF2
- SCAPER
- SEC62
- SLC12A8
- SLC22A15
- STRBP
- STXBP6
- SYNGR1
- TMEM170B
- TNFAIP8
- TRANK1
- ZNF275
